Mengo virus 1D
Homo sapiens, Enrichr library Virus-Host PPI P-HIPSTer 2020

Set type: human proteins that interact, or are predicted to interact, with a virus or viral protein
Resource: http://phipster.org/

Genes (23):
- ATM (ATM serine/threonine kinase)
- YWHAE (tyrosine 3-monooxygenase/tryptophan 5-monooxygenase activation protein epsilon)
- GRB2 (growth factor receptor bound protein 2)
- AP1G2 (adaptor related protein complex 1 subunit gamma 2)
- GGA1 (golgi associated, gamma adaptin ear containing, ARF binding protein 1)
- VHL (von Hippel-Lindau tumor suppressor)
- YWHAG (tyrosine 3-monooxygenase/tryptophan 5-monooxygenase activation protein gamma)
- GGA3 (golgi associated, gamma adaptin ear containing, ARF binding protein 3)
- FN1 (fibronectin 1)
- NPM1 (nucleophosmin 1)
- AP2A1 (adaptor related protein complex 2 subunit alpha 1)
- AP1B1 (adaptor related protein complex 1 subunit beta 1)
- B2M (beta-2-microglobulin)
- YWHAQ (tyrosine 3-monooxygenase/tryptophan 5-monooxygenase activation protein theta)
- BRCA1 (BRCA1 DNA repair associated)
- AP1G1 (adaptor related protein complex 1 subunit gamma 1)
- CD8A (CD8 subunit alpha)
- SRC (SRC proto-oncogene, non-receptor tyrosine kinase)
- GGA2 (golgi associated, gamma adaptin ear containing, ARF binding protein 2)
- AP2A2 (adaptor related protein complex 2 subunit alpha 2)
- STAT1 (signal transducer and activator of transcription 1)
- AP2B1 (adaptor related protein complex 2 subunit beta 1)
- YWHAZ (tyrosine 3-monooxygenase/tryptophan 5-monooxygenase activation protein zeta)
